# regulation of cold-induced thermogenesis

Organism: Canis lupus familiaris
Source: Gene Ontology annotations
Aspect: biological process
Evidence codes: IEA electronic annotation

Any process that modulates the frequency, rate or extent of cold-induced thermogenesis.

Genes annotated directly (2):
- SLC25A44 (solute carrier family 25 member 44): involved in, IEA
- PWWP2B (PWWP domain containing 2B): involved in, IEA

Further genes annotated to more specific terms (86):
- ABHD6 (abhydrolase domain containing 6, acylglycerol lipase)
- ACHE (acetylcholinesterase)
- ACOT13 (acyl-CoA thioesterase 13)
- ACTN3 (actinin alpha 3)
- ADAMTS5 (ADAM metallopeptidase with thrombospondin type 1 motif 5)
- ADIPOR2 (adiponectin receptor 2)
- ADRB2 (adrenoceptor beta 2)
- ALPL (alkaline phosphatase, biomineralization associated)
- APPL2 (adaptor protein, phosphotyrosine interacting with PH domain and leucine zipper 2)
- ARRDC3 (arrestin domain containing 3)
- ATF4 (activating transcription factor 4)
- CAV1 (caveolin 1)
- CCR2 (C-C motif chemokine receptor 2)
- CD36 (CD36 molecule)
- CEBPB (CCAAT enhancer binding protein beta)
- CIDEA (cell death inducing DFFA like effector a)
- CMKLR1 (chemerin chemokine-like receptor 1)
- CNOT3 (CCR4-NOT transcription complex subunit 3)
- DBH (dopamine beta-hydroxylase)
- DDIT3 (DNA damage inducible transcript 3)
- DECR1 (2,4-dienoyl-CoA reductase 1)
- DYNC1H1 (dynein cytoplasmic 1 heavy chain 1)
- EBF2 (EBF transcription factor 2)
- ELOVL3 (ELOVL fatty acid elongase 3)
- EPAS1 (endothelial PAS domain protein 1)
- FFAR4 (free fatty acid receptor 4)
- FGF21 (fibroblast growth factor 21)
- FH (fumarate hydratase)
- FLCN (folliculin)
- FOXC2 (forkhead box C2)
- G0S2 (G0/G1 switch 2)
- GATM (glycine amidinotransferase)
- GHRL (ghrelin and obestatin prepropeptide)
- GJA1 (gap junction protein alpha 1)
- GNAS (GNAS complex locus)
- GPR3 (G protein-coupled receptor 3)
- GRB10 (growth factor receptor bound protein 10)
- HCRT (hypocretin neuropeptide precursor)
- HDAC3 (histone deacetylase 3)
- HOXC10 (homeobox C10)
- ID1 (inhibitor of DNA binding 1)
- IL13 (interleukin 13)
- IL15 (interleukin 15)
- IL18R1 (interleukin 18 receptor 1)
- IL4R (interleukin 4 receptor)
- IP6K1 (inositol hexakisphosphate kinase 1)
- JAK2 (Janus kinase 2)
- KDM1A (lysine demethylase 1A)
- KDM6B (lysine demethylase 6B)
- KSR2 (kinase suppressor of ras 2)
- LAMA4 (laminin subunit alpha 4)
- LCN2 (lipocalin 2)
- LEP (leptin)
- LEPR (leptin receptor)
- LETMD1 (LETM1 domain containing 1)
- LGR4 (leucine rich repeat containing G protein-coupled receptor 4)
- MAP2K6 (mitogen-activated protein kinase kinase 6)
- MFAP2 (microfibril associated protein 2)
- NOTCH1 (notch receptor 1)
- NOVA2 (NOVA alternative splicing regulator 2)
- NR1D1 (nuclear receptor subfamily 1 group D member 1)
- OGT (O-linked N-acetylglucosamine (GlcNAc) transferase)
- OXTR (oxytocin receptor)
- PDGFC (platelet derived growth factor C)
- PEMT (phosphatidylethanolamine N-methyltransferase)
- PLAC8B (placenta associated 8B)
- PLCL1 (phospholipase C like 1 (inactive))
- PLCL2 (phospholipase C like 2)
- PPARGC1B (PPARG coactivator 1 beta)
- PRKAB1 (protein kinase AMP-activated non-catalytic subunit beta 1)
- PRLR (prolactin receptor)
- PTH2R (parathyroid hormone 2 receptor)
- QKI (QKI, KH domain containing RNA binding)
- STAT6 (signal transducer and activator of transcription 6)
- STK11 (serine/threonine kinase 11)
- SYK (spleen associated tyrosine kinase)
- THRA (thyroid hormone receptor alpha)
- TLE3 (TLE family member 3, transcriptional corepressor)
- TLR4 (toll like receptor 4)
- TRPM8 (transient receptor potential cation channel subfamily M member 8)
- TRPV2 (transient receptor potential cation channel subfamily V member 2)
- UCP1 (uncoupling protein 1)
- UCP2 (uncoupling protein 2)
- UCP3 (uncoupling protein 3)
- ZBTB7B (zinc finger and BTB domain containing 7B)
- ZNF516 (zinc finger protein 516)

Identifier: GO:0120161
Parent terms: is a regulation of multicellular organismal process
Regulates: regulates cold-induced thermogenesis
Child terms with annotated genes: positive regulation of cold-induced thermogenesis (59); negative regulation of cold-induced thermogenesis (27)
